GO term: laminin-3B32 trimer
Species: Macaca mulatta
Database: Gene Ontology annotations
Description: A laminin complex composed of alpha3B, beta3 and gamma2 polypeptide chains.
Identifier: GO:0061801
Synonyms: laminin 3B32 complex; laminin-5B complex
Parent terms: is a laminin trimer
Aspect: cellular component
Evidence codes: IEA electronic annotation

Genes annotated directly (3):
- LAMA3 (laminin subunit alpha 3): part of, IEA
- LAMB3 (laminin subunit beta 3): part of, IEA
- LAMC2 (laminin subunit gamma 2): part of, IEA
